Relations of Homo sapiens ACE in MSigDB transcription factor motif sets, through Pathway Commons

ACE has its expression controlled by CEBPD; EGR1; EGR2; EGR3; EGR4; NHLH1; REPIN1; SP1.